Disease: breast angiosarcoma
Species: Drosophila melanogaster
Database: Alliance of Genome Resources disease annotations
Description: An angiosarcoma and sarcoma of breast and vascular neoplasm of breast that is located in the cells that line the blood vessels within the breast or underarm area.
Identifier: DOID:4511
Synonyms: angiosarcoma of the breast; hemangiosarcoma of the breast
Parent terms: is a angiosarcoma; is a breast sarcoma
Evidence codes: IEA electronic annotation

Associated genes (3):
- Ptp4E (Protein tyrosine phosphatase 4E): implicated via orthology, IEA based on PTPRB (Hsa)
- Ptp10D (Protein tyrosine phosphatase 10D): implicated via orthology, IEA based on PTPRB (Hsa)
- Pvr (PDGF- and VEGF-receptor related): implicated via orthology, IEA based on KDR (Hsa)
